Set: Triose phosphate-isomerase deficiency
Species: Homo sapiens
Database: Enrichr library Rare Diseases AutoRIF ARCHS4 Predictions
Set type: genes associated with a disease
Resource: https://amp.pharm.mssm.edu/geneshot/

Genes (200):
UQCRC1, MDH2, SLC39A7, AURKAIP1, AHCY, APEH, SLC27A4, STIP1, CCT6A, MYBBP1A, PSAT1, NDUFV1, NDUFS2, PGAM1, MAF1, PLIN3, PGK1, KLC2, GANAB, VDAC2, PTBP1, TPD52L2, AK4, RAB1B, DNAJC11,
CLUH, SNRPB, CAPN1, PC, PKM, GAPDH, SLC25A11, PTPA, VDAC1, AP1S1, CYC1, PAICS, IPO4, CHMP1A, TK1, AP2M1, SEC61A1, SND1, ALDOA, P4HB, AKT1S1, EIF4H, POLR2E, LDHA, ACO2,
ATP5F1B, LRRC59, GOT2, TUFM, LGALS3BP, PPP5C, PRMT5, RAB34, SLC25A1, PYCR1, DYNC2I2, RHOC, RPL8, CCT5, NUCB1, PLOD3, PDIA4, LRP5, SCYL1, TPI1, RAN, NOC2L, TRAF7, CTNNA1, XRCC6,
PRDX6, SLC1A5, VARS1, TKT, MRPL28, GIPC1, TRIM28, CCT3, PRMT1, ISOC2, ADAM15, STOML2, PSMD2, KDELR2, PRDX1, PSMC3, TRAP1, POLD2, PHB1, CHPF, PDIA6, KLHDC3, CDC37, EIF3C, SERINC2,
SGTA, NME2, HACL2, PES1, GET3, TAF6, FDPS, PSMD3, PPIB, ECHS1, CCT7, SLC4A2, ALDH4A1, PACSIN3, ACOT7, COPG1, GYS1, AARS1, SDHA, ARF1, EIF5A, RPN1, COASY, INF2, DHCR7,
UBA1, ADRM1, BCKDK, CLPTM1, CRTAP, IRAK1, PPP2R1A, YIF1A, ARPC1A, PPP1R14B, EIF4G1, BSG, ACTG1, EIF6, NONO, SURF4, PTGES2, SCAF1, PFKP, HSPD1, CCDC124, BCAP31, ENO1, MIF, TUBG1,
DDOST, MYO1C, POR, ATG9A, HDLBP, MRPL37, NFE2L1, ATIC, SLC39A1, SHMT2, CDK16, NACC1, MRPL12, KEAP1, INTS1, SIGMAR1, NELFB, PYGB, CENPB, SLC25A5, SPR, CDK2, DVL1, EIF3I, OGDH,
MLF2, LSM4, TECR, PUF60, GPX4, SLC25A3, LMNA, VCP, PFKL, GPS1, TMED9, SDF4, AAMP, RP11-343C2.11, GPI, USP5, PDIA3, GPAA1, IMPDH2, SLC25A10, RPN2, CAPNS1, PLOD1, LONP1, VAT1
